Gene set: Arthrogryposis spinal muscular atrophy
Species: Homo sapiens
Database: Enrichr library Rare Diseases GeneRIF ARCHS4 Predictions
Set type: genes associated with a disease
Resource: https://www.ncbi.nlm.nih.gov/gene/about-generif

Genes (200):
ABL1, AC112497.1, ACIN1, ACTN4, ADAM15, AKT1, AMOTL2, ANAPC2, ANKRD52, AP1S1, AP2B1, AP3D1, APH1A, APP, ARHGAP35, ATN1, ATXN2L, ATXN7L3, BAG6, BCL9L, BLTP2, CAD, CALR, CAPN1, CAPNS1,
CARM1, CCAR2, CDC42BPB, CDK16, CENPB, CEP170B, CHD3, CHD4, CHPF2, CIC, CLPTM1, CLTC, CLUH, CMTR1, CNOT12, COPG1, CTNNA1, DAG1, DDB1, DHX37, DNAJC5, DNM2, DVL3, EEF2, EIF3B,
EIF4G1, EIF4H, EP400, ERF, EXOC7, FAM120A, FAM168B, FBXL19, FLII, FLNA, FLNB, GALNT2, GANAB, GATAD2A, GBF1, GCN1, GIPC1, GNB1, GNB2, GPR107, GTF3C1, HCFC1, HDGF, HDLBP, HIRA,
HMGXB3, HNRNPL, HNRNPUL1, HTT, HUWE1, HYOU1, ILF3, INCENP, INPPL1, INTS1, IRAK1, ITPR3, KDM5C, KHSRP, KLC2, LARP1, LASP1, LMNA, LMNB2, LONP1, LRRC59, MAN1B1, MAP4, MCM3AP, MINK1,
MLLT1, MOGS, MPRIP, MTOR, MYBBP1A, MYH9, MYO1C, NACC1, NCOR2, NDST1, NELFB, NEURL4, NFE2L1, NFRKB, NIBAN2, NOMO1, NOP9, NUMA1, NUP188, PCNX3, PES1, PHRF1, PIEZO1, PIP5K1A, PITPNM1,
PKM, PLXNA1, PLXNB2, POLR2A, PPP5C, PPP6R1, PRKCSH, PRPF19, PRPF8, PRR12, PRRC2A, PRRC2B, PSMD3, PTBP1, PTPA, PTPN23, RAB35, RAD23B, RAI1, RANGAP1, RNF40, SBF1, SCAF1, SCRIB, SDF4,
SEC16A, SEC61A1, SELENON, SENP3, SEPTIN9, SH3BP5L, SLC27A4, SLC39A7, SLC4A2, SMG5, SND1, SNRNP200, SPTAN1, SRCAP, SREBF2, SRRM2, STRN4, SUPT5H, SUPT6H, SURF4, SYMPK, SZRD1, TAF15, TAOK2, TBC1D9B,
TCF20, TEX261, TMEM63B, TNPO2, TRAF7, TRIM28, TRIO, TRPC4AP, TRRAP, TUBB4B, U2AF2, UBE2Z, UBE3C, UBQLN1, UBR4, UPF1, USP19, USP5, VARS1, VCP, WDR1, YKT6, ZC3H7B, ZDHHC5, ZNF664
